Organism: Homo sapiens
Source: ChEA3 tissue library, retina
Content: genes co-expressed with the factor in samples of this tissue

Co-expressed genes (300):
HMGN1, VN1R108P, ZNF211, RAB28P5, AMZ2P1, AC006449.1, AC006449.2, ZNF461, ZNF222, RFPL3S, CH17-258A22.4, TRAPPC13P1, ZNF550, ZNF175, ODAD4, SS18L1, ZNF260, ZNF146, ZNF763, ZNF134, VEZF1, MIS12, EPX, SPIN3, TTC3,
RP4-669P10.19, ZNF304, ZNF491, ARMCX1, ZNF781, AC115617.2, ZNF30, RP5-981L23.2, ZNF627, ZFP1, OFD1, ZNF227, BMI1, ZNF607, CTC-523E23.10, TCP10L3, ZNF671, ZNF302, ZNF337, ZNF23, HNRNPH3, UBXN4, AC084219.2, MMD, ZNF326,
RNMT, RHOT1, PCMTD2, RANP4, ZNF776, CELF6, CASC3, TAF7, COX8C, SCML2P2, PAFAH1B1, YJEFN3, LSM14A, GABPA, RP11-724O16.1, PSIP1, ZNF606, ARMCX3, CPT1B, ZNF565, RBBP6, PPP1R21, ZMAT1, ZNF24, POLR3F,
NPIPP1, CDKN2AIP, GSE1, ZNF181, PAXBP1, ORMDL1, RTL5, RP11-540B6.3, CEP95, TCAF1, RP11-835E18.4, OCIAD1, AC000041.8, CTC-523E23.9, EIF1B, PRKAR2B, ZNF253, CCNI, IKZF5, RP11-242D8.2, ZNF180, ZNF841, CGGBP1, NREP, LRRC37B,
RAD1P2, RRAGB, UBA3, CBX1, PAPOLA, DDX5, H3-3B, RBM39, PAN2, COIL, RSPH14, RYBP, SON, RP11-521C10.1, EIF4A2, NPIPA7, PPP1R3E, SCARB2, RAB39B, AC072052.7, FAM219B, MSL1, PARP16, ZNF615, ST13,
RP11-266L9.6, NPEPPS, AF196972.4, PRPSAP2, DLG3, RPL21P3, RBM6, C21orf91, GOLGA6L9, ZNF433, ARMCX5, ZCCHC18, ZNF160, GDPD1, ZNF83, DNALI1, RBMX, DDX17, ARL2-SNX15, NRIP1, ZNF329, BEX4, RPGR, PRKAB2, GTF2IP4,
CSRNP2, RNASEH1P1, PIK3R1, DCTN4, CETN3, LRCH2, SRSF5, PHC1, ADNP, CRYZL1, CBFA2T3, GOLGA6L4, ZRSR2, TMSB4XP6, TRIP4, ZNF664, NINL, WSB1, PJA2, ZBTB26, SRSF6, KDM3A, CCNG2, NLK, CIRSR,
TCEAL7, ZNF614, PCNP, TIAL1, FMR1, TARS3, ZSCAN26, HSDL1, RP11-496H1.1, CFDP1, ZNF582, VN1R1, RP11-141C7.3, TAFA4, BRMS1L, UBE2D1, ZNF112, IREB2, RAB2B, AC024937.4, YTHDC1, ZNF417, ZNF737, TIGD7, ANKRD49,
ANKRA2, ZNF137P, ZFP30, POLI, SKA2, ELP2, C19orf18, RPL22, PHF10, CYP2D6, ZNF610, RP11-697E2.6, HNRNPA3, ZNF846, MED4, CCDC82, IGDCC4, GPRASP3, RAD21, MAGOH2P, ZNF420, VN1R107P, CDADC1, MORF4L1, ZNF770,
SMIM17, YPEL1, ANP32A, TMEM167A, ZIK1, RP11-168A11.4, ZFP90, ZNF182, NUDT21, FAN1, CECR2, VBP1, CARD8, AC074141.3, TFAMP1, RP11-350D17.3, ZBED5, ISOC1, PGRMC1, AZIN1, TBX10, RNF11, TRA2A, CWC25, CLDND1,
IGLV5-52, SLC25A36, KCTD6, ABITRAM, EIF4G2, DNAAF9, ZNF274, GNGT2, LZTFL1, LAMTOR3, COMMD3, LRRC37BP1, ZNF711, RIOK3, ZNF586, CCKBR, DCAF8, ZNF816, ZSWIM3, AC006116.22, IRX6, OGA, RP13-33H18.1, RP11-20I20.1, RPL12P28,
PGRMC2, LLNLF-191C12.1, ATOSA, HDHD2, HNRNPUL2, ZNF45, ZNF488, SUGP2, TAF9B, RAB30, RCHY1, SLC40A1, HNRNPA2B1, CH17-260O16.1, DPY19L3, NR2C1, ZNF415, UBE2V2, ZNF443, ZNF816-ZNF321P, AC006486.9, RP11-379K17.5, PIERCE2, LUC7L3, TMEM121B

Transcription factor: ZNF404 (zinc finger protein 404)
